microRNA set: C14orf80
Species: Homo sapiens
Database: miEAA, NPInter mature

microRNAs (11):
hsa-miR-331-3p hsa-miR-129-2-3p hsa-miR-4458 hsa-miR-361-3p hsa-miR-3184-3p hsa-miR-184 hsa-miR-760 hsa-miR-4500 hsa-miR-129-5p hsa-miR-423-5p hsa-miR-125a-3p
